GO term: proton transmembrane transporter activity
Species: Sus scrofa
Database: Gene Ontology annotations
Description: Enables the transfer of a proton from one side of a membrane to the other.
Identifier: GO:0015078
Synonyms: hydrogen ion transmembrane transporter activity; proton transporter activity
Parent terms: is a monoatomic cation transmembrane transporter activity
Child terms with annotated genes: 3-sulfino-L-alanine: proton, glutamate antiporter activity (1); cytochrome-c oxidase activity (5); acetylcholine:proton antiporter activity (1); quinol-cytochrome-c reductase activity (3); NADH dehydrogenase (ubiquinone) activity (18); P-type proton-exporting transporter activity (2); proton-translocating NAD(P)+ transhydrogenase activity (1); proton channel activity (28); solute:proton symporter activity (15); monoamine:proton antiporter activity (4); polyamine:proton antiporter activity (1); proton-transporting ATPase activity, rotational mechanism (27); metal cation:proton antiporter activity (18); chloride:proton antiporter activity (2); L-glutamate:proton antiporter activity (1); glycine:proton antiporter activity (1); gamma-aminobutyric acid:proton antiporter activity (1); polyspecific organic cation:proton antiporter activity (1)
Aspect: molecular function
Evidence codes: IBA biological aspect of ancestor; IEA electronic annotation; ISS sequence or structural similarity; NAS non-traceable author statement

Genes annotated directly (4):
- SLC25A11 (solute carrier family 25 member 11): enables, ISS
- UCP2 (uncoupling protein 2): enables, IBA; IEA; ISS
- UCP3 (uncoupling protein 3): enables, IBA; IEA
- ATP6V1C1 (ATPase H+ transporting V1 subunit C1): contributes to, IEA | enables, IEA

Genes annotated directly: enables, IEA (29):
- SLC25A4 (solute carrier family 25 member 4)
- LOC100519871 (ATP synthase F(0) complex subunit C1, mitochondrial pseudogene)
- SLC46A1 (solute carrier family 46 member 1)
- ATP6V0C (ATPase H+ transporting V0 subunit c)
- A0A4X1VAU5
- A0A287BA99
- ATP5ME (ATP synthase membrane subunit e)
- ATP5PD (ATP synthase peripheral stalk subunit d)
- ATP6V1C2 (ATPase H+ transporting V1 subunit C2)
- A0A8D0RAI5
- ATP5MG (ATP synthase membrane subunit g)
- ATP5MC1 (ATP synthase membrane subunit c locus 1)
- A0A8W4FHQ9
- ATP5MC3 (ATP synthase membrane subunit c locus 3)
- F1SMF9
- A0A287BN31
- SLC25A5 (solute carrier family 25 member 5)
- SLC4A11 (solute carrier family 4 member 11)
- ATP5PB (ATP synthase peripheral stalk-membrane subunit b)
- A0A287ANB6
- A0A8W4F7J4
- A0A8W4FIE7
- ATP5MC2 (ATP synthase membrane subunit c locus 2)
- A0A287A2B0
- ATP6V0B (ATPase H+ transporting V0 subunit b)
- ATP5PF (ATP synthase peripheral stalk subunit F6)
- ATP8 (ATP synthase F0 subunit 8)
- A0A287BQK5
- ATP6 (ATP synthase F0 subunit 6)

Genes annotated directly: contributes to, IEA (5):
- ATP6V0A2 (ATPase H+ transporting V0 subunit a2)
- ATP6V1A (ATPase H+ transporting V1 subunit A)
- ATP6V0D1 (ATPase H+ transporting V0 subunit d1)
- ATP6V1G1 (ATPase H+ transporting V1 subunit G1)
- ATP6V1F (ATPase H+ transporting V1 subunit F)

Complexes and other annotated entities (1):
- Sodium:potassium-exchanging ATPase complex, FXYD2 variant: enables, NAS PMID:24688018

Further genes annotated to more specific terms (104):
A0A287A846, A0A287BMJ3, A0A4X1TX98, A0A5G2QGM6, A0A8W4F6I5, A0A8W4F7B9, A0A8W4FK40, A0A8W4FN03, ASIC5, ATP12A, ATP4A, ATP5F1A, ATP5F1B, ATP5F1C, ATP5F1D, ATP5PO, ATP6V0A1, ATP6V0A4, ATP6V0D2, ATP6V0E1, ATP6V0E2, ATP6V1B1, ATP6V1B2, ATP6V1D, ATP6V1E1,
ATP6V1E2, ATP6V1G2, ATP6V1G3, ATP6V1H, CLCN3, CLCN7, COX1, COX2, COX3, COX7A1, CTNS, CYC1, CYTB, GHITM, HVCN1, K7GS22, LETM1, LOC100156854, ND1, ND2, ND3, ND4, ND4L, ND5, ND6,
NDUFB7, NDUFS1, NDUFS2, NDUFS3, NDUFS4, NDUFS7, NDUFS8, NDUFV1, NDUFV2, NNT, NOX5, OTOP1, OTOP2, OTOP3, SLC11A1, SLC15A2, SLC15A4, SLC16A3, SLC18A1, SLC18A2, SLC18A3, SLC18B1, SLC25A13, SLC25A22, SLC2A13,
SLC30A2, SLC30A8, SLC32A1, SLC36A1, SLC36A2, SLC36A3, SLC38A5, SLC45A1, SLC45A2, SLC45A3, SLC45A4, SLC47A2, SLC9A1, SLC9A2, SLC9A3, SLC9A4, SLC9A5, SLC9A6, SLC9A7, SLC9A8, SLC9A9, SLC9B2, SLC9C1, SLC9D1, STING1,
SURF1, TCIRG1, TMEM175, UQCRFS1
